Organism: Homo sapiens
Source: Harmonizome dataset HuGE Navigator Gene-Phenotype Associations
Set type: phenotype
Association: gene-phenotype associations by automated GWAS curation
Measurement: genetic association by text-mining

Genes (38):
ABCA3, ABCG2, ACE, CCN2, CD247, CTLA4, EGFR, HGF, HLA-DPB1, HLA-DQA1, HLA-DQB1, HLA-DRB1, HLA-DRB5, IFIH1, IFNG, IL10, IL12A, IL1A, IL1R1, IL1RN, IL2, IL4, IL4R, IL6, IRF5,
LTA, MUC5B, SERPINE1, SFTPA2, SFTPB, SFTPC, SLC11A1, STAT4, TERT, TGFB1, TNF, TRBV20-1, TRBV3-1

Gene set: Lung Diseases, Interstitial
